# Toxic Shock Syndrome

Organism: Homo sapiens
Source: Harmonizome dataset DisGeNET Gene-Disease Associations
Set type: disease
Association: gene-disease associations curated from genetic association studies
Measurement: genetic association by data aggregation from genome-wide association and other genetic association studies

A commensal bacterial infectious disease that results_in infection, has_material_basis_in Streptococcus pyogenes or has_material_basis_in Staphylococcus aureus , which produce toxins that are absorbed systemically and produce the systemic manifestations. The infection has_symptom fever, has_symptom rash, has_symptom hypotension, has_symptom multiorgan failure, has_symptom desquamation, has_symptom vomiting, has_symptom diarrhea, has_symptom headache, and has_symptom nonfocal neurologic abnormalities. (Human Disease Ontology, DOID_14115)

Genes (57):
ALB, SEA, FUT2, MYD88, MYOM2, TREM1, LAMA2, SUMF2, AQP1, HSPG2, PCSK9, RAB1B, AGR2, GSTO1, NOS2, C5AR1, OXA1L, MIF, SAG, ELANE, IL1B, ADM, SELL, EDNRB, GC,
CASR, CCKBR, CXCL8, MC2R, SLC9A6, IL17A, IFNG, CCL28, HLA-A, FN1, SETBP1, TST, MAVS, HMOX1, RAB7B, CD40, TBXA2R, IL6, TNF, SYN1, TLR2, RAB7A, HLA-DRA, CCL20, VEGFA,
EPHB2, IL23A, IL10, A2M, MAPK1, ENO2, GSTO2

Link: https://www.disgenet.org/browser/0/1/0/C0600327
